# interleukin-1 receptor binding

Organism: Sus scrofa
Source: Gene Ontology annotations
Aspect: molecular function
Evidence codes: IEA electronic annotation

Binding to an interleukin-1 receptor.

Genes annotated directly: enables, IEA (11):
- IL1A (interleukin 1 alpha)
- IL1B (interleukin 1 beta)
- IL1RN (interleukin 1 receptor antagonist)
- IRAK4 (interleukin 1 receptor associated kinase 4)
- LOC110255300
- LOC110258578
- LOC110258579 (interleukin-1 beta-like)
- MYD88 (MYD88 innate immune signal transduction adaptor)
- TLR5 (toll like receptor 5)
- TLR9 (toll like receptor 9)
- TRIP6 (thyroid hormone receptor interactor 6)

Identifier: GO:0005149
Parent terms: is a cytokine receptor binding; is a growth factor receptor binding
